# PMC7299312-pgen.1008601.s013.xlsx-Endo I UP All treatments-Unnamed 8

Organism: Homo sapiens
Source: Enrichr library Rummagene signatures
Set type: gene sets mined from supplementary tables of open-access papers
Resource: https://rummagene.com/

Labelled up (42):
MAP3K4, RSPO1, ARRDC4, ITPR1, CD109, POLR1F, SYTL4, ST6GALNAC2, GCNT1, PARM1, RGS9, ANG, PPP1R14A, OSTM1, EVA1C, SLC66A3, ADAMTS2, ITGB1BP1, RAP1B, MGP, ZEB1, PPP1R3B, RAP2A, ASAH1, HSD17B11,
CD151, HOMER1, LMCD1, LAMB1, CNTN3, FBLN2, OTULINL, LAMA2, MBNL2, TSC22D3, THBD, HSPA2, SLC29A1, RAP1BL, OLFML2B, MFGE8, RPS6KA2

Study: PMC7299312
